# Malignant Eccrine Spiradenoma

Organism: Homo sapiens
Source: Harmonizome dataset DisGeNET Gene-Disease Associations
Set type: disease
Association: gene-disease associations curated from genetic association studies
Measurement: genetic association by data aggregation from genome-wide association and other genetic association studies

Genes (7):
ALPK1, CKAP4, KIT, RPE65, SMUG1, TP63, UVRAG

Link: https://www.disgenet.org/browser/0/1/0/C1266063
